azoospermia
Rattus norvegicus, Alliance of Genome Resources disease annotations

A male infertility disease characterized by the absence of any measurable level of sperm in semen.

Identifier: DOID:14227
Parent terms: is a male infertility
Child terms with annotated genes: spermatogenic failure 3 (2); spermatogenic failure 15 (1); spermatogenic failure 4 (1); spermatogenic failure 22 (1); spermatogenic failure 14 (1); spermatogenic failure 23 (1); X-linked spermatogenic failure 2 (1); congenital bilateral absence of vas deferens (2); spermatogenic failure 48 (1); spermatogenic failure 52 (1); spermatogenic failure 50 (1); spermatogenic failure 61 (1); spermatogenic failure 62 (1); spermatogenic failure 60 (1); spermatogenic failure 59 (1)
Evidence codes: IEA electronic annotation; IMP mutant phenotype

Associated genes (34):
- Brdt (bromodomain testis associated): implicated via orthology, IEA based on BRDT (Hsa) | marker via orthology, IEA based on BRDT (Hsa)
- Bscl2 (BSCL2 lipid droplet biogenesis associated, seipin): implicated, IMP PMID:25934999; IMP (Bscl2<m1Kyo>) PMID:25934999
- Cdc34 (cell division cycle 34, ubiquitin conjugating enzyme): implicated via orthology, IEA based on CDC34 (Sce)
- Cdc42bpa (CDC42 binding protein kinase alpha): implicated via orthology, IEA based on gek (Dme)
- Cdc42bpb (CDC42 binding protein kinase beta): implicated via orthology, IEA based on gek (Dme)
- Cdc42bpg (CDC42 binding protein kinase gamma): implicated via orthology, IEA based on gek (Dme)
- Cldn2 (claudin 2): implicated via orthology, IEA based on CLDN2 (Hsa)
- Dmrt2 (doublesex and mab-3 related transcription factor 2): implicated via orthology, IEA based on dmrt11E (Dme)
- Ercc1 (ERCC excision repair 1, endonuclease non-catalytic subunit): implicated via orthology, IEA based on ERCC1 (Hsa)
- Esrra (estrogen related receptor, alpha): implicated via orthology, IEA based on ERR (Dme)
- Esrrb (estrogen-related receptor beta): implicated via orthology, IEA based on ERR (Dme)
- Esrrg (estrogen-related receptor gamma): implicated via orthology, IEA based on ERR (Dme)
- Gopc (golgi associated PDZ and coiled-coil motif containing): implicated via orthology, IEA based on Gopc (Mmu)
- Isyna1 (inositol-3-phosphate synthase 1): implicated via orthology, IEA based on Inos (Dme)
- Ndst1 (N-deacetylase and N-sulfotransferase 1): implicated via orthology, IEA based on sfl (Dme)
- Ndst2 (N-deacetylase and N-sulfotransferase 2): implicated via orthology, IEA based on sfl (Dme)
- Ndst3 (N-deacetylase and N-sulfotransferase 3): implicated via orthology, IEA based on sfl (Dme)
- Ndst4 (N-deacetylase and N-sulfotransferase 4): implicated via orthology, IEA based on sfl (Dme)
- Ptprd (protein tyrosine phosphatase, receptor type, D): implicated via orthology, IEA based on Lar (Dme)
- Ptprf (protein tyrosine phosphatase, receptor type, F): implicated via orthology, IEA based on Lar (Dme)
- Ptprs (protein tyrosine phosphatase, receptor type, S): implicated via orthology, IEA based on Lar (Dme)
- Rbbp4 (RB binding protein 4, chromatin remodeling factor): implicated via orthology, IEA based on Caf1-55 (Dme)
- Rbbp4-ps2 (RB binding protein 4, chromatin remodeling factor, pseudogene 2): implicated via orthology, IEA based on Caf1-55 (Dme)
- Rbbp4l1 (RB binding protein 4, chromatin remodeling factor like 1): implicated via orthology, IEA based on Caf1-55 (Dme)
- Rbbp7 (RB binding protein 7, chromatin remodeling factor): implicated via orthology, IEA based on Caf1-55 (Dme), RBBP7 (Hsa)
- Scaper (S-phase cyclin A-associated protein in the ER): implicated via orthology, IEA based on ssp3 (Dme)
- Snrpa1 (small nuclear ribonucleoprotein polypeptide A'): implicated via orthology, IEA based on U2A (Dme)
- Sycp3 (synaptonemal complex protein 3): implicated via orthology, IEA based on Sycp3 (Mmu)
- Tdrkh (tudor and KH domain containing): implicated via orthology, IEA based on papi (Dme)
- Ube2r2 (ubiquitin-conjugating enzyme E2R 2): implicated via orthology, IEA based on CDC34 (Sce)
- Ube2r2l2 (ubiquitin-conjugating enzyme E2R 2 like 2): implicated via orthology, IEA based on CDC34 (Sce)
- Yipf5 (Yip1 domain family, member 5): implicated via orthology, IEA based on Yip1d1 (Dme)
- Yipf7 (Yip1 domain family, member 7): implicated via orthology, IEA based on Yip1d1 (Dme)
- Zfp622 (zinc finger protein 622): implicated via orthology, IEA based on CG6769 (Dme)

Further genes annotated to more specific terms (16):
Adgrg2, Cftr, M1ap, Meiob, Rnf212, Six6os1, Slc26a8, Srsf6, Stag3, Syce1, Terb1, Terb2, Tex11, Tex14, Xrcc2, Zmynd15
